Relations of Homo sapiens RNA5SP202 in curated interaction databases, through Pathway Commons

RNA5SP202 interacts with TRIM25 (BioGRID) [PMID 29117863].